open-angle glaucoma
Homo sapiens, Rat Genome Database disease ontology annotations

A glaucoma characterized by optic nerve damage resulting in progressive loss of visual field and increased pressure in the eye due to trabecular blockage.

Identifier: DOID:1067
Synonyms: compensated glaucoma; compensative glaucoma; glaucoma simplex; Open Angle Glaucomas; simple glaucoma; wide-angle glaucoma
Parent terms: is a glaucoma
Child terms with annotated genes: pigment dispersion syndrome (2); primary open angle glaucoma (51); hydrophthalmos (7); low tension glaucoma (15)
Evidence codes: EXP inferred from experiment; IAGP association of genotype and phenotype; IEP expression pattern; ISO sequence orthology; ISS sequence or structural similarity

Genes annotated directly (26):
- ADRB2 (adrenoceptor beta 2): severity, IAGP PMID:16785856
- AFAP1 (actin filament associated protein 1): susceptibility, IAGP PMID:25173105
- APOC3 (apolipoprotein C3): IEP PMID:23860758
- APOE (apolipoprotein E): susceptibility, IAGP PMID:16110302
- ATXN2 (ataxin 2): EXP from CTD PMID:26752265
- CAV1 (caveolin 1): EXP from CTD PMID:20835238
- CAV2 (caveolin 2): EXP from CTD PMID:20835238
- CDKN2B (cyclin dependent kinase inhibitor 2B): disease progression, IAGP PMID:22840486
- CDKN2B-AS1 (CDKN2B and CDKN2A antisense cis and trans regulatory RNA 1): EXP from CTD PMID:21532571
- COL1A1 (collagen type I alpha 1 chain): ISO PMID:15161848
- FNDC3B (fibronectin type III domain containing 3B): EXP from CTD PMID:23291589
- FOXC1 (forkhead box C1): EXP from CTD PMID:26752265
- GMDS (GDP-mannose 4,6-dehydratase): susceptibility, IAGP PMID:25173105
- IL10 (interleukin 10): IEP PMID:23788371
- IL2 (interleukin 2): IEP PMID:21834929
- MEIS2 (Meis homeobox 2): susceptibility, IAGP PMID:29452408
- MTHFR (methylenetetrahydrofolate reductase): susceptibility, IAGP PMID:15808177
- MYOC (myocilin): EXP from CTD PMID:21059646; IAGP from ClinVar; IAGP from ClinVar PMID:10330365; 11 more
- OPTN (optineurin): EXP from CTD PMID:21059646; IAGP PMID:11834836; IAGP PMID:14627677
- PON1 (paraoxonase 1): IAGP PMID:16411107
- PTGS2 (prostaglandin-endoperoxide synthase 2): EXP from CTD PMID:16330497
- TAP1 (transporter 1, ATP binding cassette subfamily B member): susceptibility, IAGP PMID:15887980
- TMCO1 (transmembrane and coiled-coil domains 1): EXP from CTD PMID:21532571
- TNF (tumor necrosis factor): susceptibility, IAGP PMID:20357201
- TXNRD2 (thioredoxin reductase 2): EXP from CTD PMID:26752265
- WDR36 (WD repeat domain 36): EXP from CTD PMID:21059646

Shown not to apply (2):
- MTHFR : no association, IAGP PMID:17558844
- OPTN : no association, IAGP PMID:16020311; IAGP PMID:19096531

Further genes annotated to more specific terms (52):
ACVR1, ADAMTS10, ADAMTS17, ADIPOQ, ADRB1, ASB10, BDNF, CARD10, CDKN1A, COL18A1, COL6A3, CRP, CYP1B1, DDX3X, EDN1, EFEMP1, ELN, ESR2, FASTKD1, FLT1, FREM2, GLUL, GPNMB, GSTM1, GSTT1,
GUCY1A1, HSPD1, IFIH1, KCNQ2, KDR, LAMB2, LOXL1, LTBP2, MBL2, MMP1, NF1, NOS3, NTF4, NTM, OGG1, OPA1, PAX6, SLC1A1, SLC1A3, SOD1, SOD2, TBK1, THBS1, TLR4, TP53,
TYR, VLDLR
